microRNA set: antiviral innate immune response (GO:0140374)
Species: Mus musculus
Database: miEAA, GO Annotations indirect mature

microRNAs (62):
- mmu-miR-1187
- mmu-miR-466p-5p
- mmu-miR-466m-5p
- mmu-miR-3074-1-3p
- mmu-miR-466k
- mmu-miR-466h-5p
- mmu-miR-324-3p
- mmu-miR-3082-5p
- mmu-miR-466a-5p
- mmu-miR-181a-5p
- mmu-miR-290a-5p
- mmu-miR-15a-5p
- mmu-miR-669m-5p
- mmu-miR-3058-5p
- mmu-miR-339-5p
- mmu-miR-210-3p
- mmu-miR-466i-5p
- mmu-miR-466l-5p
- mmu-miR-194-5p
- mmu-miR-292a-5p
- mmu-miR-665-3p
- mmu-miR-362-3p
- mmu-miR-329-3p
- mmu-miR-10a-5p
- mmu-miR-1897-3p
- mmu-miR-466f-3p
- mmu-miR-466g
- mmu-miR-546
- mmu-miR-466o-3p
- mmu-miR-3572-3p
- mmu-miR-298-5p
- mmu-miR-466j
- mmu-miR-296-3p
- mmu-miR-345-5p
- mmu-miR-511-3p
- mmu-miR-140-5p
- mmu-miR-1198-5p
- mmu-miR-3108-5p
- mmu-miR-466i-3p
- mmu-miR-706
- mmu-miR-574-5p
- mmu-miR-455-3p
- mmu-miR-466e-5p
- mmu-miR-10b-5p
- mmu-miR-712-5p
- mmu-miR-5128
- mmu-miR-466d-5p
- mmu-miR-1b-5p
- mmu-miR-34b-5p
- mmu-miR-125b-5p
- mmu-miR-669f-3p
- mmu-miR-205-5p
- mmu-miR-709
- mmu-miR-466n-5p
- mmu-miR-467f
- mmu-let-7b-5p
- mmu-miR-129-5p
- mmu-miR-382-5p
- mmu-miR-5113
- mmu-miR-351-5p
- mmu-miR-466m-3p
- mmu-miR-19a-3p
